negative regulation of MyD88-independent toll-like receptor signaling pathway
Rattus norvegicus, Gene Ontology annotations

Any process that stops, prevents, or reduces the frequency, rate, or extent of MyD88-independent toll-like receptor signaling pathway.

Identifier: GO:0034128
Synonyms: negative regulation of MyD88-independent TLR signaling pathway; negative regulation of MyD88-independent toll-like receptor signalling pathway
Parent terms: is a negative regulation of toll-like receptor signaling pathway; is a regulation of MyD88-independent toll-like receptor signaling pathway
Regulates: negatively regulates MyD88-independent toll-like receptor signaling pathway
Aspect: biological process
Evidence codes: IEA electronic annotation

Genes annotated directly (1):
- Sarm1 (sterile alpha and TIR motif containing 1): involved in, IEA
